Organism: Homo sapiens
Source: GenCC gene-disease validity submissions

Genes (1):
- ZNF699 (zinc finger protein 699): moderate (autosomal recessive, Ambry Genetics); strong (autosomal recessive, Ambry Genetics); strong (autosomal recessive, Labcorp Genetics (formerly Invitae)) PMID:33875846 PMID:35205213; moderate (autosomal recessive, G2P) PMID:33875846 PMID:34374989; 1 more

Disease: DEGCAGS syndrome
Identifier: MONDO:0859181
